dystonia 16
Danio rerio, Alliance of Genome Resources disease annotations

A multifocal dystonia that is characterized by early-onset progressive limb dystonia, laryngeal and oromandibular dystonia, and parkinsonism, and that has material basis in autosomal recessive inheritance of homozygous mutation in the protein activator of interferon induced protein kinase EIF2AK2 (PRKRA) gene on chromosome 2q31.

Identifier: DOID:0090048
Synonyms: DYT16; MIM:612067; PRKRA-RELATED CONDITION
Parent terms: is a autosomal recessive disease; is a multifocal dystonia
Evidence codes: IEA electronic annotation

Associated genes (1):
- prkra (protein kinase, interferon-inducible double stranded RNA dependent activator): implicated via orthology, IEA based on PRKRA (Hsa)
